# miR-132-3p/212-3p

Organism: Mus musculus
Source: TargetScan Mouse
Method: predicted from conserved seed matches in 3' UTRs; 8mer sites are usually the strongest, then 7mer-m8 and 7mer-A1

Predicted targets whose best site is 7mer-1a (115):
Adamts6, Aebp2, Arfgef2, Arhgap21, Arhgef10, Armc1, Asxl2, Atp6v1h, B3gat2, Bicral, Bmp2, Brd10, Bsn, Cbfa2t2, Ccnt2, Ccr10, Cdk19, Cemip2, Chst11, Cited2, Colq, Cpeb4, Dach1, Dcaf8, Dcun1d4,
Dennd4b, Dnajc6, Dync1li2, Edil3, Eloc, Ero1a, Etnk1, Fbxw11, Fbxw7, Fer, Frmpd4, Fubp3, Galnt13, Gigyf1, Gmfb, Gmpr, Gna12, Gnb1, Grid2, Grk5, Gsk3b, Hao1, Hic2, Hivep1, Hmgn3,
Hnrnph1, Hnrnpr, Homer2, Itga9, Kat7, Kif2a, Mamdc2, Matr3, Mcidas, Mecom, Meis1, Mib1, Mtf2, Myo1b, Nfib, Nlk, Nol7, Otud7a, Pam, Pan3, Pax7, Pde10a, Pde7b, Pik3ip1, Prkd1,
Prpf38b, Prr14l, Psma2, Ptch1, Pten, Rab6b, Rapgef5, Rassf3, Rbfox1, Riox2, Rnd3, Rnf13, Rnf152, Rorb, Samd12, Samtor, Satb2, Sec62, Sesn3, Six4, Skap2, Slc26a7, Slc8a1, Slco5a1, Sltm,
Snx18, Srgap3, Srsf1, Stx16, Tcf7l2, Tead1, Tfdp1, Trib2, Tti1, Unkl, Usp15, Vti1a, Zfp236, Zfp292, Zfp395

Predicted targets whose best site is 7mer-m8 (178):
Actr3, Adamts5, Adcy1, Adcy3, Ago1, Ago2, Ahsa2, Akirin1, Amd1, Anp32a, Arf3, Arhgap32, Arhgef11, Arhgef9, Arid1a, Arid2, Arih1, Arx, Atf2, Atxn1, Azin1, Bbx, Bmp3, Bmpr1a, Bnc2,
Bnip2, Brca1, Bri3, Btaf1, Btbd7, Btg2, C1ql1, Caprin1, Ccdc171, Cdc40, Cebpz, Celf2, Cfl2, Clec9a, Clmn, Clock, Cnih1, Cpsf6, Creb5, Crim1, Crk, Crtc1, Ctdspl2, Dcc, Dcun1d3,
Desi2, Dnaja2, Dnajc9, Dnmt3a, Dock4, Dynll2, Dyrk2, Eif4a2, Eif5a2, Elfn2, Emsy, Epn2, Fam184a, Fbxo21, Fem1c, Fhip1b, Fkbp2, Foxn3, Foxp2, Galntl6, Gm15737, Golga4, H2az1, H3f3b, Hmbox1,
Hmga2, Hmgxb4, Hnrnpu, Hsbp1, Ilrun, Isl1, Itch, Kcmf1, Kcna2, Kcnj12, Kcnk2, Kcnn3, Kdm5a, Kdm5b, Ksr2, Large1, Lrrc58, Lzts3, Maf, Map3k12, Mapkapk2, Mapt, Mepce, Mmp15, Mmp16,
Mtf1, Ncald, Ndrg4, Nemp2, Nmnat2, Nr4a2, Nrg2, Ntng1, Otud7b, Papola, Pcgf3, Pde7a, Pea15a, Pgm5, Phf20l1, Plcxd2, Pld5, Pnn, Ppm1g, Ppp2r5c, Prickle2, Prrt2, Psmd12, Ptbp2, Pxn,
Qtman, Rab15, Rap2b, Rasa1, Rdx, Rfx3, Rnf24, Rsu1, Rtf1, Runx1t1, Sap30l, Scn1a, Scn2a, Scn3a, Sec16a, Sec24a, Sema6a, Sephs1, Sepsecs, Sgk3, Sirt1, Slc30a6, Smad2, Smoc2, Snx11,
Snx30, Sos1, Sox11, Sox4, Sox6, Spag17, Spry1, Sptssa, Srebf1, Sv2a, Tacc2, Tada2b, Taf4, Tamalin, Tcf7l1, Tmed7, Tmeff1, Tmem178b, Trim37, Tsnax, Tspan18, Tut4, Vmp1, Ywhag, Zbtb18,
Zfc3h1, Zfp644, Zswim6

Predicted targets whose best site is 8mer (121):
- Ankfn1 (ankyrin-repeat and fibronectin type III domain containing 1)
- Arid1b (AT-rich interaction domain 1B)
- Baalc (brain and acute leukemia, cytoplasmic)
- Bicd1 (BICD cargo adaptor 1)
- Brwd1 (bromodomain and WD repeat domain containing 1)
- C130026L21Rik (RIKEN cDNA C130026L21 gene)
- Cacng2 (calcium channel, voltage-dependent, gamma subunit 2)
- Calu (calumenin)
- Cbll1 (Cbl proto-oncogene like 1)
- Cc2d1b (coiled-coil and C2 domain containing 1B)
- Ccdc71l (coiled-coil domain containing 71 like)
- Cerk (ceramide kinase)
- Chchd2l2 (coiled-coil-helix-coiled-coil-helix domain containing 2 like 2)
- Cracd (capping protein inhibiting regulator of actin)
- Csde1 (cold shock domain containing E1, RNA binding)
- Daam1 (dishevelled associated activator of morphogenesis 1)
- Dazap2 (DAZ associated protein 2)
- Ddx6 (DEAD-box helicase 6)
- Dixdc1 (DIX domain containing 1)
- Dpysl3 (dihydropyrimidinase-like 3)
- Dusp9 (dual specificity phosphatase 9)
- Ep300 (E1A binding protein p300)
- Fam167a (family with sequence similarity 167, member A)
- Fam91a1 (family with sequence similarity 91, member A1)
- Fbxl20 (F-box and leucine-rich repeat protein 20)
- Fgd4 (FYVE, RhoGEF and PH domain containing 4)
- Foxa1 (forkhead box A1)
- Foxo3 (forkhead box O3)
- Fsaf1 (40S small subunit processome assembly factor 1)
- Gdf5 (growth differentiation factor 5)
- Glcci1 (glucocorticoid induced transcript 1)
- Gnb4 (guanine nucleotide binding protein (G protein), beta 4)
- Gpd2 (glycerol phosphate dehydrogenase 2, mitochondrial)
- Grhl2 (grainyhead like transcription factor 2)
- Gucy1a2 (guanylate cyclase 1, soluble, alpha 2)
- Hapln1 (hyaluronan and proteoglycan link protein 1)
- Hbegf (heparin-binding EGF-like growth factor)
- Hkdc1 (hexokinase domain containing 1)
- Hspa12b (heat shock protein family A (Hsp70) member 12B)
- Htr1b (5-hydroxytryptamine (serotonin) receptor 1B)
- Ift81 (intraflagellar transport 81)
- Ints8 (integrator complex subunit 8)
- Kbtbd13 (kelch repeat and BTB (POZ) domain containing 13)
- Kcna6 (potassium voltage-gated channel, shaker-related, subfamily, member 6)
- Kcnma1 (potassium large conductance calcium-activated channel, subfamily M, alpha member 1)
- Kdm7a (lysine (K)-specific demethylase 7A)
- Klf7 (Kruppel-like transcription factor 7 (ubiquitous))
- Klhl11 (kelch-like 11)
- Lemd3 (LEM domain containing 3)
- Lin28b (lin-28 homolog B)
- Lrrfip1 (leucine rich repeat (in FLII) interacting protein 1)
- Lsm11 (U7 snRNP-specific Sm-like protein LSM11)
- Ltn1 (listerin E3 ubiquitin protein ligase 1)
- Macir (macrophage immunometabolism regulator)
- Map3k3 (mitogen-activated protein kinase kinase kinase 3)
- Mapk1 (mitogen-activated protein kinase 1)
- Mecp2 (methyl CpG binding protein 2)
- Med28 (mediator complex subunit 28)
- Med9 (mediator complex subunit 9)
- Mef2a (myocyte enhancer factor 2A)
- Mex3a (mex3 RNA binding family member A)
- Mex3c (mex3 RNA binding family member C)
- Mia3 (MIA SH3 domain ER export factor 3)
- Mideas (mitotic deacetylase associated SANT domain protein)
- Mycbp2 (MYC binding protein 2, E3 ubiquitin protein ligase)
- Myrf (myelin regulatory factor)
- N4bp2l2 (NEDD4 binding protein 2-like 2)
- Nacc2 (nucleus accumbens associated 2, BEN and BTB (POZ) domain containing)
- Nkain3 (Na+/K+ transporting ATPase interacting 3)
- Nova1 (NOVA alternative splicing regulator 1)
- Nrep (neuronal regeneration related protein)
- Ntrk3 (neurotrophic tyrosine kinase, receptor, type 3)
- Osbpl8 (oxysterol binding protein-like 8)
- Pacrg (PARK2 co-regulated)
- Paip2 (polyadenylate-binding protein-interacting protein 2)
- Polr2d (polymerase (RNA) II (DNA directed) polypeptide D)
- Pom121 (nuclear pore membrane protein 121)
- Ppfibp1 (PTPRF interacting protein, binding protein 1 (liprin beta 1))
- Proser2 (proline and serine rich 2)
- Rad54l2 (RAD54 like 2 (S. cerevisiae))
- Rb1 (RB transcriptional corepressor 1)
- Rc3h2 (ring finger and CCCH-type zinc finger domains 2)
- Rcsd1 (RCSD domain containing 1)
- Rgs7bp (regulator of G-protein signalling 7 binding protein)
- Rras2 (RAS oncogene related 2)
- Rybp (RING1 and YY1 binding protein)
- Sall1 (spalt like transcription factor 1)
- Sema4g (sema domain, immunoglobulin domain (Ig), transmembrane domain (TM) and short cytoplasmic domain, (semaphorin) 4G)
- Setd5 (SET domain containing 5)
- Sfpq (splicing factor proline/glutamine rich (polypyrimidine tract binding protein associated))
- Shh (sonic hedgehog signaling molecule)
- Slc1a2 (solute carrier family 1 (glial high affinity glutamate transporter), member 2)
- Slc31a2 (solute carrier family 31, member 2)
- Slc6a1 (solute carrier family 6 (neurotransmitter transporter, GABA), member 1)
- Snx29 (sorting nexin 29)
- Sox5 (SRY (sex determining region Y)-box 5)
- Sppl3 (signal peptide peptidase 3)
- Spred1 (sprouty protein with EVH-1 domain 1, related sequence)
- Ssh2 (slingshot protein phosphatase 2)
- Syt14 (synaptotagmin XIV)
- Taf4b (TATA-box binding protein associated factor 4b)
- Tbc1d30 (TBC1 domain family, member 30)
- Tex264 (testis expressed gene 264 ER-phagy receptor)
- Timm9 (translocase of inner mitochondrial membrane 9)
- Tjap1 (tight junction associated protein 1)
- Tln2 (talin 2)
- Tmem151b (transmembrane protein 151B)
- Tspyl5 (testis-specific protein, Y-encoded-like 5)
- Tusc1 (tumor suppressor candidate 1)
- Ube2d2a (ubiquitin-conjugating enzyme E2D 2A)
- Usp9x (ubiquitin specific peptidase 9, X chromosome)
- Vps9d1 (VPS9 domain containing 1)
- Wdr20 (WD repeat domain 20)
- Xpo4 (exportin 4)
- Zbtb20 (zinc finger and BTB domain containing 20)
- Zbtb34 (zinc finger and BTB domain containing 34)
- Zeb2 (zinc finger E-box binding homeobox 2)
- Zfp474 (zinc finger protein 474)
- Zfp516 (zinc finger protein 516)
- Zfyve1 (zinc finger, FYVE domain containing 1)
- Zscan21 (zinc finger and SCAN domain containing 21)
